Factor: NFIL3 (nuclear factor, interleukin 3 regulated) (part 2 of 4)
Species: Homo sapiens
Database: GTRD 20.06
Method: at least one ChIP-seq meta-cluster of the factor in the promoter, -1000 to +100 bp from the transcription start site

Bound genes, continued:
ENSG00000151327, ENSG00000152926, ENSG00000154874, ENSG00000156273, ENSG00000158169, ENSG00000158747, ENSG00000159216, ENSG00000162840, ENSG00000163156, ENSG00000164053, ENSG00000165121, ENSG00000166848, ENSG00000167774, ENSG00000167807, ENSG00000169093, ENSG00000170919, ENSG00000172014, ENSG00000174840, ENSG00000176124, ENSG00000176654, ENSG00000176912, ENSG00000177337, ENSG00000178636, ENSG00000178882, ENSG00000179362,
ENSG00000180189, ENSG00000180385, ENSG00000181135, ENSG00000181222, ENSG00000181741, ENSG00000182621, ENSG00000184068, ENSG00000184220, ENSG00000184414, ENSG00000185168, ENSG00000186184, ENSG00000186301, ENSG00000186369, ENSG00000186854, ENSG00000187534, ENSG00000187812, ENSG00000188002, ENSG00000188223, ENSG00000188850, ENSG00000196096, ENSG00000196295, ENSG00000196605, ENSG00000196826, ENSG00000196951, ENSG00000197099,
ENSG00000197536, ENSG00000197670, ENSG00000197912, ENSG00000197943, ENSG00000198106, ENSG00000198211, ENSG00000198948, ENSG00000200895, ENSG00000202360, ENSG00000203321, ENSG00000203441, ENSG00000203497, ENSG00000203546, ENSG00000203761, ENSG00000203804, ENSG00000204055, ENSG00000204709, ENSG00000204872, ENSG00000205682, ENSG00000206120, ENSG00000206417, ENSG00000206828, ENSG00000213061, ENSG00000213160, ENSG00000213204,
ENSG00000213228, ENSG00000213297, ENSG00000213783, ENSG00000213888, ENSG00000213946, ENSG00000214106, ENSG00000214189, ENSG00000214265, ENSG00000214369, ENSG00000214439, ENSG00000214646, ENSG00000214900, ENSG00000215110, ENSG00000215154, ENSG00000215158, ENSG00000215447, ENSG00000215464, ENSG00000215483, ENSG00000215790, ENSG00000215878, ENSG00000216324, ENSG00000216331, ENSG00000216519, ENSG00000216621, ENSG00000217094,
ENSG00000217801, ENSG00000217862, ENSG00000218175, ENSG00000218198, ENSG00000218363, ENSG00000218617, ENSG00000218902, ENSG00000220139, ENSG00000220347, ENSG00000220378, ENSG00000220412, ENSG00000220804, ENSG00000223349, ENSG00000223398, ENSG00000223458, ENSG00000223473, ENSG00000223503, ENSG00000223508, ENSG00000223546, ENSG00000223635, ENSG00000223716, ENSG00000223725, ENSG00000223734, ENSG00000223745, ENSG00000223768,
ENSG00000223797, ENSG00000223935, ENSG00000224032, ENSG00000224043, ENSG00000224063, ENSG00000224093, ENSG00000224157, ENSG00000224358, ENSG00000224366, ENSG00000224467, ENSG00000224579, ENSG00000224647, ENSG00000224680, ENSG00000224728, ENSG00000224897, ENSG00000224916, ENSG00000225138, ENSG00000225205, ENSG00000225292, ENSG00000225442, ENSG00000225506, ENSG00000225511, ENSG00000225650, ENSG00000225710, ENSG00000225728,
ENSG00000225760, ENSG00000225806, ENSG00000225807, ENSG00000225880, ENSG00000225969, ENSG00000225975, ENSG00000225979, ENSG00000226200, ENSG00000226242, ENSG00000226314, ENSG00000226330, ENSG00000226445, ENSG00000226580, ENSG00000226819, ENSG00000226864, ENSG00000226900, ENSG00000226912, ENSG00000226968, ENSG00000227014, ENSG00000227028, ENSG00000227036, ENSG00000227038, ENSG00000227110, ENSG00000227175, ENSG00000227236,
ENSG00000227262, ENSG00000227406, ENSG00000227482, ENSG00000227540, ENSG00000227589, ENSG00000227634, ENSG00000227702, ENSG00000227722, ENSG00000227775, ENSG00000227790, ENSG00000227864, ENSG00000227946, ENSG00000227959, ENSG00000228043, ENSG00000228144, ENSG00000228201, ENSG00000228242, ENSG00000228274, ENSG00000228288, ENSG00000228293, ENSG00000228323, ENSG00000228327, ENSG00000228340, ENSG00000228350, ENSG00000228589,
ENSG00000228616, ENSG00000228620, ENSG00000228624, ENSG00000228695, ENSG00000228700, ENSG00000228737, ENSG00000228750, ENSG00000228782, ENSG00000228791, ENSG00000228816, ENSG00000228823, ENSG00000228835, ENSG00000228839, ENSG00000228903, ENSG00000228933, ENSG00000229143, ENSG00000229155, ENSG00000229167, ENSG00000229303, ENSG00000229486, ENSG00000229498, ENSG00000229599, ENSG00000229692, ENSG00000229715, ENSG00000229766,
ENSG00000229805, ENSG00000229862, ENSG00000229931, ENSG00000230021, ENSG00000230121, ENSG00000230138, ENSG00000230185, ENSG00000230201, ENSG00000230300, ENSG00000230310, ENSG00000230438, ENSG00000230530, ENSG00000230570, ENSG00000230647, ENSG00000230658, ENSG00000230731, ENSG00000230866, ENSG00000230952, ENSG00000230953, ENSG00000230955, ENSG00000231113, ENSG00000231170, ENSG00000231188, ENSG00000231196, ENSG00000231294,
ENSG00000231549, ENSG00000231703, ENSG00000231822, ENSG00000231856, ENSG00000231881, ENSG00000231988, ENSG00000232065, ENSG00000232098, ENSG00000232104, ENSG00000232208, ENSG00000232334, ENSG00000232445, ENSG00000232874, ENSG00000232909, ENSG00000233038, ENSG00000233044, ENSG00000233081, ENSG00000233203, ENSG00000233255, ENSG00000233396, ENSG00000233487, ENSG00000233491, ENSG00000233492, ENSG00000233672, ENSG00000233673,
ENSG00000233780, ENSG00000233825, ENSG00000233929, ENSG00000233937, ENSG00000233975, ENSG00000234233, ENSG00000234350, ENSG00000234494, ENSG00000234535, ENSG00000234568, ENSG00000234680, ENSG00000234690, ENSG00000234928, ENSG00000235020, ENSG00000235084, ENSG00000235214, ENSG00000235308, ENSG00000235354, ENSG00000235494, ENSG00000235663, ENSG00000236008, ENSG00000236053, ENSG00000236068, ENSG00000236107, ENSG00000236269,
ENSG00000236307, ENSG00000236318, ENSG00000236333, ENSG00000236341, ENSG00000236352, ENSG00000236514, ENSG00000236519, ENSG00000236527, ENSG00000236591, ENSG00000236677, ENSG00000236751, ENSG00000236816, ENSG00000237021, ENSG00000237027, ENSG00000237073, ENSG00000237154, ENSG00000237166, ENSG00000237265, ENSG00000237298, ENSG00000237301, ENSG00000237490, ENSG00000237494, ENSG00000237525, ENSG00000237637, ENSG00000237655,
ENSG00000237753, ENSG00000237775, ENSG00000237849, ENSG00000237854, ENSG00000237939, ENSG00000237945, ENSG00000237980, ENSG00000238123, ENSG00000238150, ENSG00000238156, ENSG00000238164, ENSG00000238221, ENSG00000238279, ENSG00000238287, ENSG00000238290, ENSG00000238837, ENSG00000239332, ENSG00000239523, ENSG00000239828, ENSG00000239944, ENSG00000240006, ENSG00000240216, ENSG00000240429, ENSG00000240790, ENSG00000240992,
ENSG00000241146, ENSG00000241295, ENSG00000242073, ENSG00000242136, ENSG00000242154, ENSG00000242198, ENSG00000242337, ENSG00000242797, ENSG00000243243, ENSG00000243300, ENSG00000243403, ENSG00000243479, ENSG00000244036, ENSG00000244153, ENSG00000244167, ENSG00000244255, ENSG00000244300, ENSG00000244301, ENSG00000244358, ENSG00000244513, ENSG00000244619, ENSG00000244668, ENSG00000244879, ENSG00000245059, ENSG00000245281,
ENSG00000245322, ENSG00000245468, ENSG00000245526, ENSG00000245552, ENSG00000245750, ENSG00000245768, ENSG00000245904, ENSG00000245910, ENSG00000245958, ENSG00000246250, ENSG00000246334, ENSG00000246560, ENSG00000246898, ENSG00000247317, ENSG00000247324, ENSG00000247373, ENSG00000247844, ENSG00000248015, ENSG00000248050, ENSG00000248114, ENSG00000248121, ENSG00000248128, ENSG00000248161, ENSG00000248235, ENSG00000248275,
ENSG00000248461, ENSG00000248493, ENSG00000248503, ENSG00000248717, ENSG00000248740, ENSG00000248821, ENSG00000248925, ENSG00000248926, ENSG00000248996, ENSG00000249096, ENSG00000249141, ENSG00000249262, ENSG00000249293, ENSG00000249378, ENSG00000249472, ENSG00000249540, ENSG00000249572, ENSG00000249661, ENSG00000249673, ENSG00000249679, ENSG00000249740, ENSG00000249773, ENSG00000249819, ENSG00000249898, ENSG00000250061,
ENSG00000250244, ENSG00000250264, ENSG00000250299, ENSG00000250362, ENSG00000250629, ENSG00000250644, ENSG00000250678, ENSG00000250815, ENSG00000250910, ENSG00000251003, ENSG00000251026, ENSG00000251079, ENSG00000251118, ENSG00000251131, ENSG00000251151, ENSG00000251161, ENSG00000251164, ENSG00000251361, ENSG00000251445, ENSG00000251516, ENSG00000251526, ENSG00000251583, ENSG00000251675, ENSG00000251682, ENSG00000251685,
ENSG00000252192, ENSG00000252200, ENSG00000253047, ENSG00000253111, ENSG00000253196, ENSG00000253257, ENSG00000253320, ENSG00000253428, ENSG00000253477, ENSG00000253535, ENSG00000253549, ENSG00000253552, ENSG00000253603, ENSG00000253633, ENSG00000253666, ENSG00000253669, ENSG00000253695, ENSG00000253720, ENSG00000253819, ENSG00000253852, ENSG00000253882, ENSG00000253981, ENSG00000254027, ENSG00000254054, ENSG00000254099,
ENSG00000254678, ENSG00000254699, ENSG00000254732, ENSG00000254842, ENSG00000254854, ENSG00000254860, ENSG00000254929, ENSG00000255054, ENSG00000255104, ENSG00000255144, ENSG00000255182, ENSG00000255234, ENSG00000255236, ENSG00000255254, ENSG00000255267, ENSG00000255292, ENSG00000255401, ENSG00000255507, ENSG00000255508, ENSG00000255517, ENSG00000255533, ENSG00000255568, ENSG00000255585, ENSG00000255606, ENSG00000255727,
ENSG00000255790, ENSG00000255835, ENSG00000255921, ENSG00000255966, ENSG00000255968, ENSG00000255992, ENSG00000256028, ENSG00000256030, ENSG00000256100, ENSG00000256159, ENSG00000256164, ENSG00000256372, ENSG00000256377, ENSG00000256566, ENSG00000256591, ENSG00000256594, ENSG00000256632, ENSG00000256861, ENSG00000256925, ENSG00000256950, ENSG00000256966, ENSG00000256969, ENSG00000256982, ENSG00000257097, ENSG00000257135,
ENSG00000257155, ENSG00000257355, ENSG00000257379, ENSG00000257512, ENSG00000257767, ENSG00000257800, ENSG00000257808, ENSG00000257839, ENSG00000257878, ENSG00000257921, ENSG00000258082, ENSG00000258114, ENSG00000258186, ENSG00000258230, ENSG00000258325, ENSG00000258404, ENSG00000258457, ENSG00000258474, ENSG00000258503, ENSG00000258504, ENSG00000258527, ENSG00000258539, ENSG00000258591, ENSG00000258620, ENSG00000258623,
ENSG00000258653, ENSG00000258655, ENSG00000258665, ENSG00000258691, ENSG00000258704, ENSG00000258769, ENSG00000258813, ENSG00000258881, ENSG00000258924, ENSG00000258941, ENSG00000258957, ENSG00000259060, ENSG00000259088, ENSG00000259132, ENSG00000259164, ENSG00000259171, ENSG00000259205, ENSG00000259235, ENSG00000259251, ENSG00000259316, ENSG00000259319, ENSG00000259347, ENSG00000259349, ENSG00000259409, ENSG00000259424,
ENSG00000259467, ENSG00000259474, ENSG00000259498, ENSG00000259522, ENSG00000259573, ENSG00000259579, ENSG00000259595, ENSG00000259641, ENSG00000259685, ENSG00000259699, ENSG00000259709, ENSG00000259738, ENSG00000259826, ENSG00000259900, ENSG00000259910, ENSG00000259943, ENSG00000259984, ENSG00000260000, ENSG00000260018, ENSG00000260057, ENSG00000260156, ENSG00000260170, ENSG00000260213, ENSG00000260233, ENSG00000260285,
ENSG00000260338, ENSG00000260352, ENSG00000260375, ENSG00000260404, ENSG00000260420, ENSG00000260430, ENSG00000260475, ENSG00000260493, ENSG00000260498, ENSG00000260537, ENSG00000260608, ENSG00000260729, ENSG00000260735, ENSG00000260778, ENSG00000260782, ENSG00000260803, ENSG00000260870, ENSG00000260914, ENSG00000260927, ENSG00000261002, ENSG00000261029, ENSG00000261054, ENSG00000261067, ENSG00000261071, ENSG00000261215,
ENSG00000261227, ENSG00000261348, ENSG00000261349, ENSG00000261420, ENSG00000261423, ENSG00000261439, ENSG00000261459, ENSG00000261499, ENSG00000261514, ENSG00000261522, ENSG00000261553, ENSG00000261574, ENSG00000261645, ENSG00000261691, ENSG00000261717, ENSG00000261884, ENSG00000262304, ENSG00000262481, ENSG00000262619, ENSG00000262660, ENSG00000262691, ENSG00000262728, ENSG00000262772, ENSG00000262801, ENSG00000262879,
ENSG00000263020, ENSG00000263212, ENSG00000263219, ENSG00000263237, ENSG00000263370, ENSG00000263788, ENSG00000263798, ENSG00000263809, ENSG00000263884, ENSG00000263934, ENSG00000264057, ENSG00000264093, ENSG00000264300, ENSG00000264404, ENSG00000264443, ENSG00000264488, ENSG00000264527, ENSG00000264630, ENSG00000264772, ENSG00000264914, ENSG00000264920, ENSG00000265257, ENSG00000265758, ENSG00000265799, ENSG00000265818,
ENSG00000266117, ENSG00000266302, ENSG00000266501, ENSG00000266575, ENSG00000266904, ENSG00000266913, ENSG00000266973, ENSG00000266997, ENSG00000267001, ENSG00000267002, ENSG00000267047, ENSG00000267059, ENSG00000267084, ENSG00000267120, ENSG00000267140, ENSG00000267174, ENSG00000267228, ENSG00000267239, ENSG00000267261, ENSG00000267280, ENSG00000267314, ENSG00000267334, ENSG00000267340, ENSG00000267346, ENSG00000267385,
ENSG00000267471, ENSG00000267518, ENSG00000267530, ENSG00000267532, ENSG00000267598, ENSG00000267634, ENSG00000267653, ENSG00000267740, ENSG00000267750, ENSG00000267980, ENSG00000267986, ENSG00000268061, ENSG00000268107, ENSG00000268133, ENSG00000268173, ENSG00000268186, ENSG00000268364, ENSG00000268643, ENSG00000268742, ENSG00000268744, ENSG00000268750, ENSG00000268784, ENSG00000268790, ENSG00000268858, ENSG00000268870,
ENSG00000269110, ENSG00000269139, ENSG00000269145, ENSG00000269307, ENSG00000269388, ENSG00000269460, ENSG00000269476, ENSG00000269533, ENSG00000269837, ENSG00000269961, ENSG00000270024, ENSG00000270069, ENSG00000270090, ENSG00000270177, ENSG00000270299, ENSG00000270316, ENSG00000270344, ENSG00000270347, ENSG00000270504, ENSG00000270549, ENSG00000270562, ENSG00000270604, ENSG00000270673, ENSG00000270876, ENSG00000271040,
ENSG00000271049, ENSG00000271099, ENSG00000271284, ENSG00000271399, ENSG00000271430, ENSG00000271483, ENSG00000271495, ENSG00000271714, ENSG00000271784, ENSG00000271849, ENSG00000271853, ENSG00000271855, ENSG00000271943, ENSG00000271959, ENSG00000271991, ENSG00000272081, ENSG00000272086, ENSG00000272162, ENSG00000272172, ENSG00000272259, ENSG00000272273, ENSG00000272277, ENSG00000272298, ENSG00000272384, ENSG00000272502,
ENSG00000272524, ENSG00000272556, ENSG00000272562, ENSG00000272617, ENSG00000272645, ENSG00000272663, ENSG00000272677, ENSG00000272693, ENSG00000272721, ENSG00000272762, ENSG00000272772, ENSG00000272822, ENSG00000272888, ENSG00000272916, ENSG00000272931, ENSG00000272933, ENSG00000273015, ENSG00000273047, ENSG00000273049, ENSG00000273062, ENSG00000273106, ENSG00000273154, ENSG00000273155, ENSG00000273171, ENSG00000273179,
ENSG00000273184, ENSG00000273259, ENSG00000273272, ENSG00000273299, ENSG00000273345, ENSG00000273432, ENSG00000273571, ENSG00000273596, ENSG00000273654, ENSG00000273658, ENSG00000273674, ENSG00000273724, ENSG00000273734, ENSG00000274259, ENSG00000274322, ENSG00000274430, ENSG00000274562, ENSG00000274605, ENSG00000274760, ENSG00000274874, ENSG00000275198, ENSG00000275201, ENSG00000275386, ENSG00000275395, ENSG00000275406,
ENSG00000275646, ENSG00000275674, ENSG00000275688, ENSG00000275689, ENSG00000275944, ENSG00000275981, ENSG00000276067, ENSG00000276302, ENSG00000276386, ENSG00000276470, ENSG00000276678, ENSG00000276718, ENSG00000276784, ENSG00000276805, ENSG00000276892, ENSG00000277072, ENSG00000277413, ENSG00000277602, ENSG00000277653, ENSG00000277782, ENSG00000277967, ENSG00000278013, ENSG00000278050, ENSG00000278144, ENSG00000278400,
ENSG00000278876, ENSG00000278951, ENSG00000278952, ENSG00000278953, ENSG00000278965, ENSG00000278998, ENSG00000278999, ENSG00000279021, ENSG00000279048, ENSG00000279140, ENSG00000279212, ENSG00000279221, ENSG00000279246, ENSG00000279259, ENSG00000279302, ENSG00000279304, ENSG00000279320, ENSG00000279322, ENSG00000279407, ENSG00000279423, ENSG00000279446, ENSG00000279472, ENSG00000279488, ENSG00000279491, ENSG00000279567,
ENSG00000279591, ENSG00000279602, ENSG00000279613, ENSG00000279650, ENSG00000279663, ENSG00000279744, ENSG00000279799, ENSG00000279852, ENSG00000279859, ENSG00000279865, ENSG00000279883, ENSG00000279886, ENSG00000279901, ENSG00000279925, ENSG00000279983, ENSG00000279988, ENSG00000280017, ENSG00000280028, ENSG00000280032, ENSG00000280050, ENSG00000280057, ENSG00000280073, ENSG00000280104, ENSG00000280129, ENSG00000280138,
ENSG00000280139, ENSG00000280151, ENSG00000280161, ENSG00000280171, ENSG00000280211, ENSG00000280240, ENSG00000280262, ENSG00000280302, ENSG00000280303, ENSG00000280362, ENSG00000280367, ENSG00000280440, ENSG00000280530, ENSG00000280603, ENSG00000280607, ENSG00000280671, ENSG00000280734, ENSG00000280890, ENSG00000280987, ENSG00000281010, ENSG00000281126, ENSG00000281162, ENSG00000281311, ENSG00000281656, ENSG00000282804,
ENSG00000282827, ENSG00000283162, ENSG00000283196, ENSG00000283219, ENSG00000283224, ENSG00000283234, ENSG00000283263, ENSG00000283299, ENSG00000283321, ENSG00000283352, ENSG00000283511, ENSG00000283528, ENSG00000283549, ENSG00000283563, ENSG00000283580, ENSG00000283586, ENSG00000283590, ENSG00000283619, ENSG00000283635, ENTPD1-AS1, ENTPD3-AS1, ENTPD5, ENTPD6, ENTPD8, ENTREP3,
EOGT, EOLA1, EOLA1-DT, EOLA2, EOLA2-DT, EP300, EP400, EP400P1, EPB41L2, EPB41L4B, EPB41L5, EPC1, EPCIP-AS1, EPG5, EPHA1, EPHA2, EPHB3, EPHB4, EPHX1, EPHX2, EPM2A, EPM2A-DT, EPN1, EPO, EPOR,
EPPIN, EPRS1, EPS8, EPS8L1, EPS8L2, EPS8L3, ERAP2, ERBB3, ERBB4, ERCC5, ERCC6L2, ERCC6L2-AS1, ERF, ERFE, ERGIC1, ERGIC2, ERGIC3, ERI1, ERI2, ERICH5, ERLEC1, ERLIN2, ERMARD, ERMP1, ERN1,
ERO1A, ERRFI1, ERV3-1, ERVK3-1, ESAM, ESAM-AS1, ESCO1, ESCO2, ESF1, ESPL1, ESPN, ESRP1, ESRP2, ESRRA, ESYT1, ESYT2, ESYT3, ETAA1, ETF1, ETFA, ETFBKMT, ETFDH, ETNK1, ETNK1-DT, ETNK2,
ETS2, ETV4, ETV6, EVA1A, EVA1A-AS, EVI5, EVL, EVPL, EVPLL, EXD2, EXD3, EXO5, EXOC2, EXOC3L1, EXOC3L2, EXOC3L4, EXOC5, EXOC6, EXOC6B, EXOC7, EXOSC2, EXOSC3, EXOSC4, EXOSC5, EXOSC6,
EXOSC8, EXOSC8P1, EXOSC9, EXPH5, EXT1, EXT2, EXTL1, EXTL3, EXTL3-AS1, EYA3, EYS, EZH1, EZR, F10, F11, F12, F13B, F2, F2RL1, F3, F5, F7, FAABTP, FAAH2, FAAP20,
FAAP24, FABP1, FABP5, FABP5P3, FADD, FADS1, FAF2, FAH, FAHD1, FAHD2A, FAIM2, FAM107B, FAM110A, FAM114A2, FAM117A, FAM117B, FAM120B, FAM131A, FAM131B-AS2, FAM133B, FAM135A, FAM135B, FAM13A, FAM149B1, FAM157A,
FAM161B, FAM162A, FAM169A, FAM177B, FAM184A, FAM185A, FAM186A, FAM187A, FAM193A, FAM20B, FAM219B, FAM21EP, FAM222B, FAM227B, FAM228A, FAM228B, FAM234A, FAM241A, FAM24B, FAM3B, FAM3C, FAM43A, FAM47E, FAM47E-STBD1, FAM53B,
FAM66B, FAM76A, FAM76B, FAM81A, FAM86B1, FAM86B2, FAM86B3P, FAM86C2P, FAM86JP, FAM89A, FAM8A1, FAM91A1, FAN1, FANCA, FANCD2, FANCE, FANCG, FANCI, FANK1, FAR2-AS1, FAR2P3, FARP1, FARSA, FASN, FASTK,
FASTKD1, FASTKD2, FASTKD3, FASTKD5, FAT1, FAT3, FAU, FBF1, FBLN1, FBN3, FBRS, FBXL12, FBXL14, FBXL18, FBXL20, FBXL5, FBXL6, FBXL9P, FBXO17, FBXO22, FBXO24, FBXO25, FBXO28, FBXO3, FBXO30,
FBXO31, FBXO32, FBXO33, FBXO34, FBXO34-AS1, FBXO36, FBXO38, FBXO4, FBXO42, FBXO44, FBXO45, FBXO46, FBXO48, FBXO7, FBXO9, FBXW2, FBXW8, FBXW9, FCF1, FCGRT, FCHO1, FCHO2, FCHSD2, FCRLA, FDFT1,
FDPS, FDX2, FDXR, FER, FERMT1, FERMT3, FES, FEZ2, FGA, FGB, FGD2, FGD3, FGD4, FGD5-AS1, FGD6, FGF14, FGF21, FGFBP2, FGFBP3, FGFR1, FGFR2, FGFR3P6, FGFR4, FGFRL1, FGG,
FGGY, FGL1, FH, FHIP1B, FHL1P1, FIBP, FIGN, FIGNL1, FILIP1L, FIRRM, FITM1, FITM2, FIZ1, FKBP11, FKBP14, FKBP15, FKBP1A, FKBP2, FKBP4, FKBP7, FKBP9, FKBPL, FKTN, FKTN-AS1, FLACC1,
FLAD1, FLJ13224, FLJ30679, FLJ33534, FLNA, FLNB, FLNB-AS1, FLOT1, FLRT3, FLT3LG, FLVCR2, FLYWCH1, FMC1, FMC1-LUC7L2, FMN1, FMNL1, FMNL3, FMO4, FMO5, FNBP1, FNDC3A, FNDC3B, FNIP2, FNTA, FO704657.1,
FOS, FOSB, FOSL1, FOSL2, FOSL2-AS1, FOXA1, FOXA2, FOXA3, FOXG1, FOXJ3, FOXK2, FOXL2, FOXM1, FOXN2, FOXN3, FOXN3-AS1, FOXO1, FOXO3, FOXO4, FOXP1, FOXP1-AS1, FOXP4, FOXP4-AS1, FOXQ1, FPGS,
FPGT, FPGT-TNNI3K, FPR1, FRA10AC1, FRG1, FRG1-DT, FRG1CP, FRG1HP, FRK, FRMD4B, FRMD6, FRMD8, FRRS1, FRS2, FRS3, FRY, FSCN1, FSD1, FSD1L, FSIP1, FST, FSTL3, FSTL5, FTCD, FTCDNL1,
FTH1, FTL, FTSJ1, FUBP1, FUCA1, FUNDC2, FUT1, FUT3, FUT5, FUT6, FUZ, FXN, FXR1, FXYD1, FXYD6, FYCO1, FYN, FYRD1, FZD4, FZD4-DT, FZD5, FZD9, FZR1, G3BP1, G3BP2,
G6PC1, G6PC3, G6PD, GAB1, GABARAP, GABARAPL1, GABBR2, GABPA, GABPB1, GABRA2, GABRE, GACAT2, GAD1, GADD45A, GADD45B, GAK, GAL3ST1, GALE, GALK2, GALM, GALNT11, GALNT12, GALNT13, GALNT2, GALNT4,
GALNT9, GAMT, GANAB, GANC, GAPDH, GAPVD1, GAR1, GAR1-DT, GARNL3, GARRE1, GARS1, GAS2, GAS2L1, GAS2L3, GAS5, GAS7, GASK1B, GASK1B-AS1, GAST, GATA2, GATA4, GATA6, GATA6-AS1, GATAD1, GATAD2A,
GATAD2B, GATC, GATM, GBA1, GBA1LP, GBA2, GBF1, GCA, GCC2, GCC2-AS1, GCFC2, GCLC, GCLM, GCN1, GCNT1, GCNT2, GCNT3, GDF15, GDF5, GDF9, GDI2, GDPD1, GDPD2, GDPGP1, GEMIN5,
GEMIN6, GEMIN7, GEMIN8, GET1, GFAP, GFI1, GFI1B, GFM1, GFM2, GFUS, GGA2, GGA3, GGACT, GGCTP1, GGCX, GGH, GGNBP2, GGPS1, GGT1, GGT7, GHET1, GHITM, GHR, GHRL, GHRLOS,
GID4, GIGYF2, GIHCG, GIN1, GINM1, GINS1, GINS3, GIPC1, GIPC2, GJB1, GKAP1, GLA, GLB1L, GLCE, GLI1, GLI4, GLIPR1L1, GLIS2, GLIS2-AS1, GLMN, GLMP, GLO1, GLOD4, GLOD5, GLRA1,
GLRB, GLRX2, GLRX3, GLRX5, GLT8D2, GLTPD2, GLUD1, GLUD1P2, GLUD1P3, GLYATL1, GLYATL1-AS1, GLYCTK, GLYR1, GMDS, GMEB1, GMFB, GMNN, GMPS, GNA12, GNA14, GNAI2, GNAI3, GNAL, GNAQ, GNAS,
GNAT1, GNB1, GNB1-DT, GNB1L, GNB2, GNB5, GNG4, GNG5, GNL1, GNL3, GNPNAT1, GNPTAB, GNPTG, GNS, GOLGA2, GOLGA2P11, GOLGA3, GOLGA4, GOLGA5, GOLGA6A, GOLGA8M, GOLGB1, GOLIM4, GOLPH3, GOLPH3L,
GOLT1A, GON4L, GORASP1, GORASP2, GOSR1, GOT1, GOT1-DT, GOT2, GPALPP1, GPAM, GPANK1, GPAT3, GPAT4, GPBP1, GPBP1L1, GPCPD1, GPD1, GPHN, GPHRA, GPHRB, GPI, GPKOW, GPLD1, GPN1, GPN3,
GPNMB, GPR107, GPR108, GPR137, GPR137C, GPR146, GPR156, GPR157, GPR160, GPR199P, GPR35, GPR39, GPR6, GPRC5B, GPRC5C, GPRC5D-AS1, GPS1, GPS2, GPT, GPT2, GPX2, GPX3, GPX4, GRAMD1A, GRAMD2A,
GRAMD2B, GRAMD4, GRASLND, GRB7, GREB1, GREB1L, GRIFIN, GRIK4, GRINA, GRK2, GRK3, GRK3-AS1, GRK4, GRK5, GRM1, GRM2, GRN, GRPR, GS1-204I12.4, GS1-24F4.2, GSAP, GSDMB, GSDMD, GSE1, GSK3A,
GSN, GSPT1, GSTA2, GSTA4, GSTCD, GSTO1, GSTO2, GSX1, GTF2A1, GTF2A1-AS1, GTF2A2, GTF2B, GTF2E2, GTF2H2C, GTF2H3, GTF2H4, GTF2IP12, GTF2IP4, GTF2IP9, GTF2IRD1P1, GTF3A, GTF3C1, GTF3C3, GTF3C4, GTF3C5,
GTPBP2, GTPBP3, GTPBP4, GUCD1, GUK1, GUSB, GUSBP1, GUSBP11, GUSBP2, GVQW3, GXYLT1, GYG1, GYG2, GYS1, GZF1, H1-10, H1-4, H1-9P, H2AC10P, H2AC13, H2AC14, H2AC15, H2AC17, H2AC20, H2AC25,
H2AC4, H2AC6, H2AX, H2AZ2, H2AZ2-DT, H2BC10, H2BC13, H2BC14, H2BC15, H2BC17, H2BC18, H2BC21, H2BC5, H2BC8, H3-3A, H3C12, H3C8, H3C9P, H3P1, H3P41, H3P9, H4C11, H4C12, H4C16, H4C2,
H4C3, H4C4, H4C5, H4C8, H6PD, HAAO, HACD1, HACD2, HACE1, HACL2, HADH, HADHA, HADHB, HAGH, HAL, HAMP, HAPSTR1, HARS1, HARS2, HASPIN, HAUS2, HAUS3, HAUS5, HAUS5-DT, HAUS6,
HAUS7, HAUS8, HAVCR1, HBP1, HBS1L, HBZP1, HCAR2, HCAR3, HCFC1R1, HCFC2, HCG11, HCG15, HCG18, HCG20, HCG27, HCG9, HCP5, HDAC1, HDAC10, HDAC11, HDAC11-AS1, HDAC2, HDAC3, HDAC4, HDAC4-AS1,
HDAC5, HDAC7, HDDC2, HDDC3, HDGF, HDGFL3, HDLBP, HEATR5A, HEATR5A-DT, HEBP1, HEBP2, HEBP2P1, HECTD1, HECTD3, HECTD4, HEG1, HELB, HELQ, HELZ, HELZ2, HEMK1, HERC1, HERC2P2, HERC5, HERC6,
HERPUD1, HERPUD2, HERPUD2-AS1, HES1, HES4, HEXA, HEXA-AS1, HEXD, HEXIM1, HEXIM2-AS2, HEY2, HGD, HGFAC, HGSNAT, HHATL, HHIPL2, HIBCH, HIC2, HIF1A, HIF1AN, HIGD2A, HIKESHI, HIKESHIP2, HILPDA, HILPDA-AS1,
HINFP, HINT1, HINT2, HINT3, HIP1, HIP1R, HIPK1, HIPK1-AS1, HIPK3, HIRA, HIRIP3, HISLA, HIST1H3B, HIVEP1, HIVEP2, HJV, HK1, HK2-DT, HLA-A, HLA-DOB, HLA-E, HLA-F-AS1, HLA-K, HLA-L, HLCS-AS1,
HM13, HMBOX1, HMBS, HMCES, HMG20A, HMGA1, HMGB1, HMGB2, HMGB3, HMGB3P22, HMGCL, HMGCS1, HMGN2, HMGN4, HMGXB3, HMOX1, HMOX2, HNF1A, HNF1A-AS1, HNF4A, HNF4A-AS1, HNF4G, HNMT, HNRNPA1, HNRNPA3,
HNRNPAB, HNRNPD, HNRNPDL, HNRNPF, HNRNPH1, HNRNPH2, HNRNPH3, HNRNPK, HNRNPL, HNRNPLL, HNRNPR, HNRNPU, HNRNPUL1, HOATZ, HOMER1, HOMER2, HOMER3, HOMEZ, HOOK2, HOXA-AS3, HOXA13, HOXA4, HOXC10, HP, HPCAL1
